Gene set: Diseases of veins/lymphatic vessels/lymph nodes not elsewhere classified I9 DISVEINLYMPH
Species: Homo sapiens
Database: Enrichr library UK Biobank GWAS v1
Set type: genes mapped to variants associated with a trait
Resource: https://www.ukbiobank.ac.uk/tag/gwas/

Genes (25):
ARID1B, NFATC2, MAMSTR, MID1IP1, KCNH7, HLA-A, PIEZO1, STIM2, KCNJ2, OBP2B, SOX18, H3C8, LBH, SLC19A2, SHROOM4, DPT, PPP3R1, CASZ1, EBF1, KLKB1, SURF6, CEBPG, LINC01565, F5, DELEC1
